Organism: Homo sapiens
Source: Enrichr library DSigDB
Set type: genes related to a drug: targets, kinase assay hits, perturbation signatures and literature links
Resource: http://tanlab.ucdenver.edu/DSigDB/DSigDBv1.0/

Genes (30):
- PABPC1 (poly(A) binding protein cytoplasmic 1)
- RECQL (RecQ like helicase)
- MCL1 (MCL1 apoptosis regulator, BCL2 family member)
- VCP (valosin containing protein)
- DLD (dihydrolipoamide dehydrogenase)
- MPI (mannose phosphate isomerase)
- EHMT2 (euchromatic histone lysine methyltransferase 2)
- RGS4 (regulator of G protein signaling 4)
- ERBB2 (erb-b2 receptor tyrosine kinase 2)
- GALK1 (galactokinase 1)
- KDM4E (lysine demethylase 4E)
- ELANE (elastase, neutrophil expressed)
- GNAO1 (G protein subunit alpha o1)
- FASN (fatty acid synthase)
- DYRK1A (dual specificity tyrosine phosphorylation regulated kinase 1A)
- MMP14 (matrix metallopeptidase 14)
- RGS7 (regulator of G protein signaling 7)
- APEX1 (apurinic/apyrimidinic endodeoxyribonuclease 1)
- RGS8 (regulator of G protein signaling 8)
- MMP2 (matrix metallopeptidase 2)
- EIF4H (eukaryotic translation initiation factor 4H)
- BAZ2B (bromodomain adjacent to zinc finger domain 2B)
- MAPT (microtubule associated protein tau)
- MET (MET proto-oncogene, receptor tyrosine kinase)
- NFKB1 (nuclear factor kappa B subunit 1)
- ALB (albumin)
- BACE1 (beta-secretase 1)
- SQLE (squalene epoxidase)
- POLB (DNA polymerase beta)
- AR (androgen receptor)

Gene list: (-)-Epigallocatechin gallate TTD 00000021
